# oxidoreductase complex

Organism: Bos taurus
Source: Gene Ontology annotations
Aspect: cellular component
Evidence codes: IEA electronic annotation; ISS sequence or structural similarity

Any protein complex that possesses oxidoreductase activity.

Genes annotated directly (2):
- CBR4 (carbonyl reductase 4): part of, ISS; IEA
- HSD17B8 (hydroxysteroid 17-beta dehydrogenase 8): part of, IEA

Further genes annotated to more specific terms (167):
NDUFS4, P4HA2, HADHB, NDUFS6, NDUFV1, ND3, NDUFC1, HADHA, UQCRC2, E1BDC8, NCF1, LOC101906743, NDUFA11, NDUFA6, MTARC1, NDUFB1, A0A3Q1NNL4, NDUFAF2, DUOX1, PDK1, COX7C, A0A3Q1M132, NDUFV2, NDUFS8, ABHD11,
A0A3Q1MCJ8, UQCRC1, RRM2, A0A3Q1MQG7, NDUFB9, NDUFV3, DUOX2, MT-CO1, A0AAA9SEY3, SDHB, COX6C, PDPR, NDUFA9, RAC1, COX4I1, SDHC, A0A3Q1LFL6, PDHB, COX7A1, NDUFA8, LOC132346346, DLAT, DLD, PDK2, NDUFS1,
NDUFB6, A0ABI0P6Y4, COX6A1, P4HA1, NDUFA5, COXFA4, NDUFB5, LOC132344161, ND4, COX8B, TXNRD1, A0A3Q1LGX7, COX6B2, A0A3Q1M1C3, NDUFB10, MT-CO3, ND6, CYC1, A0ABI0NMN6, LOC101904690, UQCRH, LOC132343315, UQCR10, ND1, NDUFA13,
MT-ND5, NCF2, COX5A, P4HB, NOX5, COX4I2, NDUFB8, NDUFS3, A0A3Q1M6L2, UQCRQ, MT-ND1, DBT, NOX4, UQCR11, OGDH, NDUFA3, NDUFB2, LOC132346172, COX5B, PDHA1, NDUFS7, COX7A2, A0A3Q1MZQ1, LOC783202, PDHX,
NDUFA10, NDUFB11, NDUFS2, LOC132343845, NDUFS5, UQCRB, DLST, E1BMY1, A0AAA9TSU6, A0A3Q1LKB8, XDH, CYBA, COX8A, NDUFC2, F1MB80, PYCR1, RRM1, COX7B, COX3, SDHD, NDUFAB1, LOC101906178, IDH3B, ND4L, NOX3,
LOC614208, KGD4, KAT2A, COX2, NDUFB4, F1MFF5, BCKDK, BCKDHB, NDUFB7, GMPR, A0A3Q1LTU9, CAT, NCF4, A0A3Q1M7H9, GMPR2, CYBB, NOXA1, UQCRFS1, E1BAV7, AMT, G3MZ04, ND5, NDUFB3, NDUFA7, SDHA,
COX6B1, LOC101903567, P4HA3, BCKDHA, ND2, NDUFA1, A0A3Q1M728, NDUFA2, NDUFA12, COX7A2L, COX1, PDP1, LOC132343906, CYTB, DUOXA1, COX6A2, GCSH

Identifier: GO:1990204
Synonyms: oxidation-reduction complex; redox complex
Parent terms: is a catalytic complex
Child terms with annotated genes: xanthine dehydrogenase complex (1); glycine cleavage complex (6); ribonucleoside-diphosphate reductase complex (2); procollagen-proline 4-dioxygenase complex (4); NADH dehydrogenase complex (59); fatty acid beta-oxidation multienzyme complex (2); NADPH oxidase complex (13); alpha-ketoacid dehydrogenase complex (18); isocitrate dehydrogenase complex (NAD+) (1); respiratory chain complex II (succinate dehydrogenase) (5); respiratory chain complex III (12); respiratory chain complex IV (38); catalase complex (1); thioredoxin-disulfide reductase complex (1); GMP reductase complex (2); pyrroline-5-carboxylate reductase complex (1); nitric-oxide synthase complex (1)
